Organism: Gallus gallus
Source: miEAA, miRBase Seed family mature

microRNAs (1):
- gga-miR-1751-5p

microRNA set: GAGCUGC
